type Ib terminal bouton
Drosophila melanogaster, FlyBase phenotype annotations (phenotypic class, or the anatomical structure affected)

Genes whose perturbation gives this phenotype (11):
- Abp1 (Actin binding protein 1): Abp1<f05024> (third instar larval stage) PMID:24841972; Abp1<KO> (third instar larval stage) PMID:24841972
- alphaTub84B (alpha-Tubulin at 84B): αTub84B<K394A> (increased number, larval stage) PMID:35081332; αTub84B<K394R> (increased number, larval stage) PMID:35081332
- CASK (CASK): CASK<β-null> (third instar larval stage) PMID:24062638
- Cbp53E (Calbindin 53E): Cbp53E<Mi22> (third instar larval stage) PMID:26167908
- dysc (dyschronic): dysc<c03838> PMID:25359729; dysc<s168> PMID:25359729
- Kdm5 (Lysine demethylase 5): Kdm5<140> (decreased number, third instar larval stage) PMID:33596422; Kdm5<140> (third instar larval stage) PMID:33596422
- mir-124 (mir-124 stem loop): mir-124<KO> PMID:25169673
- mir-8 (mir-8 stem loop): mir-8<Δ> (third instar larval stage) PMID:24718988; mir-8<Δ> (second instar larval stage) PMID:24718988
- Patr-1 (Protein associated with topo II related - 1): Patr-1<d3> (increased number, third instar larval stage) PMID:23097047; Patr-1<EY10289> (increased number, third instar larval stage) PMID:23097047
- Psn (Presenilin): Psn<B3>
- Tm1 (Tropomyosin 1): Tm1<gs1> (third instar larval stage) PMID:24951879
